GO term: wybutosine biosynthetic process
Species: Rattus norvegicus
Database: Gene Ontology annotations
Description: The chemical reactions and pathways resulting in the formation of wybutosine, 3H-imidazo[1,2-alpha]purine-7-butanoic acid, 4,9-dihydro- alpha-[(methoxycarbonyl)amino]- 4,6-dimethyl-9-oxo- 3-beta-D-ribofuranosyl methyl ester, a modified nucleoside found in some tRNA molecules.
Identifier: GO:0031591
Synonyms: yW biosynthesis; yW biosynthetic process
Parent terms: is a tRNA modification; is a glycosyl compound biosynthetic process
Aspect: biological process
Evidence codes: IBA biological aspect of ancestor; IEA electronic annotation; ISO sequence orthology

Genes annotated directly (4):
- Lcmt2 (leucine carboxyl methyltransferase 2): involved in, IBA
- Tyw5 (tRNA-yW synthesizing protein 5): involved in, IBA; IEA; ISO
- Tyw3 (tRNA-yW synthesizing protein 3 homolog): involved in, IBA
- Tyw2 (tRNA wybutosine-synthesizing protein 2): involved in, IBA
